Gene group: U7 sm proteins (U7-SM)
Species: Drosophila melanogaster
Database: FlyBase gene groups
Identifier: FBgg0000647
Parent terms: subgroup of Sm proteins (SM-ALL)

Members (7):
Lsm10 Lsm11 SmB SmD3 SmE SmF SNRPG
